CCM adhesion complex
Homo sapiens, HGNC gene groups

The three CCM proteins can exist in a trimeric complex, and each of these essential multi-domain adaptor proteins also interacts with a range of signaling, cytoskeletal and adaptor proteins, presumably accounting for their roles in a range of basic cellular processes including cell adhesion, migration, polarity and apoptosis. References: PMID:24481819, PMID:24287896, PMID:23918940.

Identifier: HGNC group 1940

Members (3):
- PDCD10 (programmed cell death 10)
- KRIT1 (KRIT1 ankyrin repeat containing)
- CCM2 (CCM2 scaffold protein)
